Organism: Schizosaccharomyces pombe
Source: PomBase single-locus phenotype annotations

Genes whose perturbation gives this phenotype (5):
- cpn1 (caprin): cpn1-R6A (amino_acid_mutation, Not assayed or wild type, reporter gene assay) PMID:40063661; cpn1delta (deletion, reporter gene assay) PMID:40063661
- mkt1 (post-transcriptional RNA stability regulator Mkt1): mkt1delta (deletion, Chromatin immunoprecipitation experiment) PMID:31822915
- nxt3 (ubiquitin protease cofactor Nxt3): nxt3delta (deletion, reporter gene assay) PMID:40063661
- tas3 (RITS complex subunit 3): tas3-W265A,G266A (amino_acid_mutation, Not assayed or wild type, Other) PMID:17531816
- ubp3 (ubiquitin hydrolase Ubp3): ubp3delta (deletion, reporter gene assay) PMID:40063661

Phenotype: normal heterochromatin maintenance involved in chromatin silencing at centromere outer repeat
A cellular process phenotype observed in the vegetative growth phase of the life cycle in which heterochromatin maintenance is normal (i.e. indistinguishable from wild type) in the context of chromatin silencing at centromere outer repeat regions.
Identifier: FYPO:0004744
Synonyms: normal heterochromatin maintenance involved in chromatin silencing at centromere otr; normal heterochromatin maintenance involved in chromatin silencing at centromere outer repeat during vegetative growth; normal heterochromatin maintenance involved in chromatin silencing at centromere outer repeat region
Parent terms: is a normal cellular process
